# pcdh7

Organism: Homo sapiens
Source: Harmonizome dataset GeneRIF Biological Term Annotations
Set type: biological term
Association: gene-biological term associations from literature-supported statements describing functions of genes
Measurement: association by literature curation

protocadherin 7. This gene belongs to the protocadherin gene family, a subfamily of the cadherin superfamily. The gene encodes a protein with an extracellular domain containing 7 cadherin repeats. The gene product is an integral membrane protein that is thought to function in cell-cell recognition and adhesion. Alternative splicing yields isoforms with unique cytoplasmic tails. [provided by RefSeq, Jul 2008] (NCBI Entrez Gene Database, 5099)

Genes (2):
- MECP2 (methyl-CpG binding protein 2)
- PCDH7 (protocadherin 7)
